Compound: arsenite
Organism: Homo sapiens
Source: DSigDB
Evidence: text mining of abstracts

Genes named with it (41):
- MMP9 (matrix metallopeptidase 9): PMID 24768856, 23232971, 21167264, 22011395, 20056578, 24351558
- CDKN2A (cyclin dependent kinase inhibitor 2A): PMID 21040761, 21820459, 21321321, 21297353, 23890198
- HLA-DMA (major histocompatibility complex, class II, DM alpha): PMID 23636594, 21862217, 24187062, 21878987, 21550362, 20427236
- CYCS (cytochrome c, somatic): PMID 23974983, 20006689, 21554158, 21439358, 22539622, 22387748
- MPO (myeloperoxidase): PMID 23686790, 21075415, 24007815, 22917495, 22313889, 20857150
- SOD1 (superoxide dismutase 1): PMID 21146138, 22032722, 20818482, 21344382, 20339138, 22692362
- HEBP1 (heme binding protein 1): PMID 24801890, 19933842, 20519851, 22476201, 23000044, 21643505
- CASP3 (caspase 3): PMID 23833431, 23824679, 23968587, 19901967, 20302512, 23889914
- HSPA4 (heat shock protein family A (Hsp70) member 4): PMID 20835880, 24231679, 19472075, 20138231, 22496356, 20566634
- DECR1 (2,4-dienoyl-CoA reductase 1): PMID 24861149, 22564430, 24188932, 23384446, 22868225
- WDTC1 (WD and tetratricopeptide repeats 1): PMID 21130834, 22426003, 20026031, 20457661, 22266671
- SLC7A1 (solute carrier family 7 member 1): PMID 19969385, 23510033, 20079533, 22736903, 21146138, 23824327
- CYP2C8 (cytochrome P450 family 2 subfamily C member 8): PMID 23369756, 20188822, 20188822, 22159698, 22159698
- MAPK8IP2 (mitogen-activated protein kinase 8 interacting protein 2): PMID 22366412, 20566634, 21726611, 23639288, 23159405, 23159405
- ABCA1 (ATP binding cassette subfamily A member 1): PMID 21655328, 23469214, 24302736, 21112631, 24184208, 19910486
- POLD4 (DNA polymerase delta 4, accessory subunit): PMID 21112631, 21757713, 19910486, 23639288, 20377179, 23159405
- TP53 (tumor protein p53): PMID 20199942, 22706169, 23563151, 22366412, 22447124, 22447124
- HPD (4-hydroxyphenylpyruvate dioxygenase): PMID 23824327, 23824327, 24184208, 21543503, 24135626
- ROS1 (ROS proto-oncogene 1, receptor tyrosine kinase): PMID 23889914, 20818482, 21344382, 20954712, 21349312, 22425709
- OPTN (optineurin): PMID 21503876, 21503876, 23811328, 23811328, 21357486, 24284797
- STS (steroid sulfatase): PMID 22879969, 22125913, 23554953, 25099865, 22982475, 22243864
- CDT1 (chromatin licensing and DNA replication factor 1): PMID 23542460, 23563151, 22890881, 21918036, 21918036, 22197475
- REXO1L1P (REXO1 like 1, pseudogene): PMID 22967758, 20558743, 23062201, 24007815, 20096321, 20857150
- GPX1 (glutathione peroxidase 1): PMID 20740275, 22967758, 20558743, 20478284, 21241596, 20096321
- BCL2 (BCL2 apoptosis regulator): PMID 23229538, 23968587, 20083129, 22130551, 21820459, 23721794
- AURKB (aurora kinase B): PMID 22585409, 22712679, 22366412, 23230274, 20377179, 20043101
- MAPK8 (mitogen-activated protein kinase 8): PMID 22366412, 24184208, 20566634, 21726611, 23159405, 23715767
- INS (insulin): PMID 20082316, 21757713, 23261974, 23957350, 20100676, 21396911
- MAPK3 (mitogen-activated protein kinase 3): PMID 21112631, 21167264, 21971544, 23618899, 23236503, 24357338
- AS3MT (arsenite methyltransferase): PMID 23123458, 21447609, 20571777, 20571777, 24361376, 20138265
- ATP8A2 (ATPase phospholipid transporting 8A2): PMID 22426003, 23692256, 22685440, 20457661, 20510449, 20000479
- AQP7 (aquaporin 7): PMID 22350764, 20666225, 20666225, 22130551, 19802720, 20020104
- ENO1 (enolase 1): PMID 22613180, 22613180, 22613180, 22098917, 22098917, 22098917
- ABCC2 (ATP binding cassette subfamily C member 2): PMID 21147257, 24391030, 22197475, 20584751, 20020104, 23137061
- SETD2 (SET domain containing 2, histone lysine methyltransferase): PMID 23194660, 22447124, 20835880, 20179204, 22859221, 24188932
- TXN (thioredoxin): PMID 23192986, 20960080, 22032722, 20558743, 22057044, 22868225
- RNASEH2A (ribonuclease H2 subunit A): PMID 23194660, 22706169, 22366412, 23469214, 24184208, 21688155
- EPHB2 (EPH receptor B2): PMID 23469214, 22120617, 21040761, 19910486, 23376440, 23566955
- MMD (monocyte to macrophage differentiation associated): PMID 23636594, 21862217, 24187062, 19950110, 21878987, 21550362
- ATP1B1 (ATPase Na+/K+ transporting subunit beta 1): PMID 20553716, 22115439, 21447319, 24082739, 22658909, 23046656
- HMOX1 (heme oxygenase 1): PMID 21129479, 20519851, 20519851, 23824679, 21321321, 20478284
